# Neutrophils, Kidney

Organism: Homo sapiens
Source: singleCellBase
Tissue: Kidney

Markers, PMID 31604275 (1):
FCGR3B

Markers, PMID 30948627 (1):
- S100A8 (S100 calcium binding protein A8)

Subtypes: Neutrophil
Papers: Spatiotemporal immune zonation of the Human kidney | Single-Cell RNA Sequencing Identifies Candidate Renal Resident Macrophage Gene Expression Signatures across Species
